Gene set: Increased Erythroblast Number MP:0011178
Species: Mus musculus
Database: Enrichr library MGI Mammalian Phenotype Level 4 2024
Set type: genes associated with a phenotype
Resource: http://www.informatics.jax.org/

Genes (16):
- Dcc (DCC netrin 1 receptor)
- Bpgm (2,3-bisphosphoglycerate mutase)
- Cpox (coproporphyrinogen oxidase)
- Fancd2 (Fanconi anemia, complementation group D2)
- Fbxo7 (F-box protein 7)
- Ifng (interferon gamma)
- Irf2bp2 (interferon regulatory factor 2 binding protein 2)
- Kit (Kit proto-oncogene receptor tyrosine kinase)
- Lcn2 (lipocalin 2)
- Mcm3 (minichromosome maintenance complex component 3)
- Picalm (phosphatidylinositol binding clathrin assembly protein)
- Pklr (pyruvate kinase liver and red blood cell)
- Polg (polymerase (DNA directed), gamma)
- Prkab1 (protein kinase, AMP-activated, beta 1 non-catalytic subunit)
- Tsc22d3 (TSC22 domain family, member 3)
- Unc93b1 (unc-93 homolog B1, TLR signaling regulator)
